Organism: Danio rerio
Source: Alliance of Genome Resources disease annotations
Evidence codes: IEA electronic annotation

Associated genes (1):
- reep2 (receptor accessory protein 2): implicated via orthology, IEA based on REEP2 (Hsa)

Disease: hereditary spastic paraplegia 72A
A hereditary spastic paraplegia that has material basis in a heterozygous mutation in the REEP2 gene on chromosome 5q31.2.
Identifier: DOID:0110817
Synonyms: autosomal dominant spastic paraplegia type 72; hereditary spastic paraplegia 72; spastic paraplegia 72, autosomal dominant; SPG72
Parent terms: is a autosomal dominant disease; is a hereditary spastic paraplegia
